Disease: Armfield syndrome
Species: Xenopus tropicalis
Database: Alliance of Genome Resources disease annotations
Description: A syndromic X-linked intellectual disability characterized by intellectual disability, short stature, seizures, and small hands and feet and in some cases cleft palate or cataracts/glaucoma that has material basis in variation in the chromosomal region Xq28.
Identifier: DOID:0050764
Synonyms: Armfield X-Linked Mental Retardation Syndrome; FAM50A-RELATED CONDITION; Mental Retardation, X-Linked, Armfield Type; MRXSA; X-linked intellectual disability, Armfield type; X-linked mental retardation syndrome, Armfield type
Parent terms: is a syndromic X-linked intellectual disability; is a syndrome
Evidence codes: IEA electronic annotation

Associated genes (1):
- fam50a (family with sequence similarity 50 member A): implicated via orthology, IEA based on FAM50A (Hsa)
